# ATP-dependent citrate lyase complex

Organism: Canis lupus familiaris
Source: Gene Ontology annotations
Aspect: cellular component
Evidence codes: IEA electronic annotation

A protein complex that catalyzes the cleavage of citrate into oxaloacetate and acetyl-CoA.

Genes annotated directly (1):
- ACLY (ATP citrate lyase): part of, IEA

Identifier: GO:0140615
Parent terms: is a transferase complex
